ZNF207 (zinc finger protein 207)
Homo sapiens, ChEA3 tissue library, liver

Content: genes co-expressed with the factor in samples of this tissue

Co-expressed genes (300):
TRA2B, ZGRF1, SMCHD1, DHX15, ZNF451, KNTC1, UBR1, INTS6L, RIF1, RANBP2, BRCA2, SRSF10, USP24, FUBP1, TPR, MATR3, POLQ, TOP2B, MMS22L, HELLS, DHX9, CHD1, RP4-814D15.1, LRBA, GAPVD1,
ATP6V0A2, RP11-474L11.5, VPS13C, CLASP2, NUP153, LARS1, ZNF850, BLM, CPSF6, PDS5A, MIS18BP1, TEX10, XPO4, DDX18P5, PPIP5K2, UBR5, MSH6, RLIM, TRIP12, PSME4, TANC1, PHF6, SFPQ, NAA15, SENP6,
PLK4, RP11-506H20.2, ASPM, ZNF8-ERVK3-1, USP15, CNOT1, ATP11B, CEP192, CENPC, RBL1, RAPGEF6, MRE11, DPY19L2P1, FRYL, XPO1, AC002543.2, SPN, CPAP, CENPE, NSD2, OGT, GPATCH2L, ANAPC1, KIF18A, BRIP1,
HERC1, ITGA4, CEP295, TAS2R64P, KDM5A, ATM, TRIM33, AC013474.4, HAUS6, MARK3, RSL24D1P8, AFG2A, WDHD1, PPP1R12A, DNM1L, DDHD1, JARID2, RP11-575G13.2, HEATR1, KNL1, BMP2K, NBAS, USP34, RP11-43D4.2, CCP110,
CEP97, CENPF, DCAF16, AQR, TTF2, RP1-224A6.8, CCDC14, ZNF551, RP11-30L15.4, KIF24, MTREX, KDM3B, IARS1, NPAT, NUP98, PCNX4, GTF3C3, SMC2, EZH2, TAF4B, MGA, ATAD2B, ZFC3H1, PIKFYVE, SMG1P3,
SMG1P4, FANCI, KIF11, RICTOR, KIF14, NUP58, KNOP1P2, EIF4EP1, ARID2, SMC4, TAS2R19, CEP135, TAS2R50, TAS2R30, CTD-2381F24.1, PCM1, CKAP5, H1-4, ZEB2, FBXO5, U2SURP, TCERG1, HNRNPA1, TRIM59, KIF20B,
SRSF1, ARHGAP19, STIL, MCM10, USP32, MDN1, USP37, INTS2, CHD4, HIPK1, DCAF13P3, STXBP5, G3BP1, DPY19L2, VPS13A, RNF144A, BCLAF1, STRBP, TOPBP1, MTF2, TAS2R63P, BIRC6, DPRXP1, H1-3, GPR52,
SETX, RP11-177N22.2, TFRC, CCNT1, DCP2, KIT, RP11-627K11.3, TGS1, CHEK1, CHST11, AP000769.1, SREK1, RP13-228J13.6, ALMS1, TATDN2P2, SMAD2, RAPGEF2, RBBP8P1, FNIP1, ANKRD27, HLTF, EPS15, NIPBL, KIF15, HNRNPC,
MKI67, DENND4A, NCAPG, QTRT1P1, AC159540.14, AC010240.2, SETD2, RP11-635N19.2, RBM39, TMPO, SUV39H2, RP11-420A21.1, FANCD2, DDX3X, ARHGAP11A, TASOR, ZNF175, FTH1P25, SUPT16H, NDUFA5P2, ANK1, ZNF37BP, IFNK, MCM8, REV3L,
SF3B3, SPTA1, ZNF724, ICE2, RP11-107K17.2, MARK2P8, BTRC, SMARCAD1, STAT5A, FANCB, SOFU1, DBF4, PCF11, SYCP2L, CPSF2, OGA, ITM2BP1, ERI1, RP11-381E24.1, ESCO2, SMARCA5, RP11-549L6.2, CDC27, AMMECR1, PDS5B,
NCBP1, EXO1, PPP6R3, RP1-168P16.3, SCAF8, PHIP, CIP2A, RP11-17E4.1, DDX6, RP11-174F8.1, RAVER2, DTL, DNAJC6, H1-2, EPB41, SP4, AGFG1, CENPI, AC005042.2, TAS2R46, ORC1, ADNP2, DYRK1A, PSMD10P1, CTD-2566J3.2,
SDHCP3, CCDC144CP, H2BC27P, CBX5, NAA25, WDR76, PRPF40A, CAND1, LXN, FCF1P5, PRR14L, MPHOSPH9, RFWD3, POLA1, LBR, CERKL, MYCBP2, TTK, USP48, CDC7, AC013429.5, TAS2R18P, GMPS, AGTPBP1, FANCM
